Organism: Homo sapiens
Source: miEAA, NPInter precursor

microRNAs (4):
- hsa-mir-320a
- hsa-mir-222
- hsa-mir-148b
- hsa-mir-148a

microRNA set: AC131025.8
